Gene list: Histiocytic Necrotizing Lymphadenitis
Species: Homo sapiens
Database: Harmonizome dataset DisGeNET Gene-Disease Associations
Link: https://www.disgenet.org/browser/0/1/0/C0398367
Set type: disease
Association: gene-disease associations curated from genetic association studies
Measurement: genetic association by data aggregation from genome-wide association and other genetic association studies

Genes (13):
IL3RA, HLA-DPB1, BCL2, PDLIM7, MPO, CASP3, TNFRSF8, EXT1, CXCL10, HLA-DPA1, IFI27, GZMB, GBP1
